negative regulation of auxin mediated signaling pathway
Arabidopsis thaliana, Gene Ontology annotations

Any process that decreases the rate, frequency or extent of auxin mediated signaling pathway. Auxin mediated signaling pathway is the series of molecular signals generated in response to detection of auxin.

Identifier: GO:0010930
Synonyms: negative regulation of auxin mediated signalling pathway
Parent terms: is a negative regulation of signal transduction; is a regulation of auxin mediated signaling pathway
Regulates: negatively regulates auxin-activated signaling pathway
Aspect: biological process
Evidence codes: IGI genetic interaction; IMP mutant phenotype

Genes annotated directly (3):
- AT1G01335 (auxin-responsive endogenous peptide protein): involved in, IMP PMID:24479837
- EMB2766 (structural constituent of nuclear pore): acts upstream of or within, IGI with AXR1 PMID:26728150
- GLIP2 (GDSL-motif lipase 2): involved in, IMP PMID:19146828
